Organism: Homo sapiens
Source: ChEA3 tissue library, all tissues
Content: genes co-expressed with the factor in samples of this tissue

Co-expressed genes (300):
RP11-456P18.2, VDAC2P2, GARIN5A, DDX53, HMGB1P46, RP11-457K10.2, RBM22P4, TBCAP2, TNFAIP8, INTS12, ATF4P3, OTOP2, OSER1, FABP5P3, CLEC2D, ZNF256, TANK, TRBV6-3, RP11-58K22.2, PDE4DIPP4, TRAV26-1, RP11-247I13.6, TRAV26-2, RPL7AP57, PLAAT5,
TNIP3, TIGAR, IL10, COPS2, CNTRL, DNAJA1, RP11-1035H13.3, RP11-368J22.2, SKP1, POTED, ZNF620, GALM, CEP135, IMPA1, TRBV6-2, AC007563.4, TAF1L, ZNF267, GPBP1, SELENOK, RP11-75L1.2, CTD-2503O16.1, STXBP6, RPL17P11, LAMTOR5,
MRPS31P2, DCTN6, CDK7, BLOC1S2, RP1-21O18.3, SEC61B, SAP18, CEP57L1, CREM, GTF2A2, CLK1, RP11-476B13.2, RNF19B, RPL15, IL27, SOX4, FASTKD5, RP11-109G23.1, DCP1A, SAMSN1, LACTB, RP4-591B8.2, CBX1P1, DDX10, RP1-276J11.2,
RP3-454G6.2, RP11-989E6.13, CTD-2135J3.4, DAP3P1, SLAMF1, POLR2K, RP5-837I24.5, RPS10P2, ZNF501, CNOT2, GPR137B, CTD-2510F5.6, ZNF277, ANGPTL5, TRABD2B, COMMD3, TENT4B, TMEM14B, CCDC32, RP11-626A5.2, SLAMF7, RP11-296E7.1, PTGIR, PAIP1, C1orf174,
DUSP10, MCTP2, BCL2A1, EPSTI1, NDUFA6, ATF3, ZSCAN25, IL1RN, RPF2, OOEP, RPS13, BABAM2, GLA, RDH12, GCH1, TBC1D15, RGPD8, CIRSR, OOSP2, OASL, TRAT1, CD55, BRDT, PSMA5, RP3-461F17.3,
UBE2A, CTD-2015H6.2, TRGV3, TREX1, ACOD1, CCL4, KATNA1, RP11-1079K10.1, NEURL3, PDCL3, DPPA3, CCL20, ARMC2, AK6, MCOLN2, RP4-756H11.5, KLRC3, SMIM12, LAMTOR3, RO60, CD40, RP11-465B22.3, SDHAF2, DHFR2, CD274,
ATG3, GPBAR1, YPEL5, RP11-434D12.1, WTAP, LSM1, TRAF1, NOCT, ZNG1F, RP11-689J19.1, STK4, POLR1C, OTOA, CHD1, RP11-652G5.1, PLAUR, GABARAPL2, SRP14, RP11-467H10.1, GPR132, TNFSF9, BTG4, DIABLO, DNTTIP2, TPT1P2,
HSBP1, CTB-50E14.5, TBPL1, PFDN1, KGD4, PIGBOS1, SDCCAG8, CHMP5, TNF, GRPEL1, CCRL2, RP13-926M18.1, PATL2, NSL1, RP11-312A15.3, TRMT10C, PSMA6, AC093106.6, FFAR3, BUD31, HLA-K, LY96, CTC-479C5.6, NDUFV2P1, PLGLB1,
GTF2A1L, RP11-277P12.6, RGS2, RP11-203I2.2, RPS15AP40, MED8, SNAPIN, ZNF410, ING3, TAF9, CTC-559E9.6, MAD2L1BP, CGAS, HENMT1, RP11-706O15.8, RP11-317B17.3, RBM18, PSMG2, EBLN1, CNBD1, ZNF568, TXN, GDF9, CCDC15, RPL12P47,
IL15RA, NIPAL4, CFAP20, AKIRIN2, ASB8, BPGM, MIER1, NDUFV2, DPPA5, RP11-537E18.1, ATP6V1F, RP11-454F8.2, HPF1, TECTA, CFAP58, TMEM185A, GPR171, RPS7P8, INSL6, SELENOT, RP11-235D19.2, OPN4, CRBN, RNF34, ATP6V1B2,
BCL2L10, KBTBD2, TXNL4B, TMEM70, ING1, CD40LG, KANSL2, MAP2K6, CCL3L3, HERC6, TRIM75, GZMB, TXNL1, GPR84, DYNC1LI1, PAICSP4, PDCD10, PSMA3, B3GNT2, NDUFA7, ZNF215, AL353662.1, KPNA7, OOSP1, LINS1,
NOP58, OR8G5, ZNF540, MED19, TUBB8P7, RNF170, UEVLD, H1-1, TIMM17A, ZNF492, CTD-2553L13.7, RP1-253B10.1, GSTCD, ENY2, MMP19, PLK3, EIF1, RP11-167N24.3, CCDC25, POLR2J2, BAZ1A, SF3B6, RAB8B, NOC3L, MLLT10P1

Transcription factor: GTF2B (general transcription factor IIB)
